Organism: Homo sapiens
Source: Harmonizome dataset DISEASES Text-mining Gene-Disease Association Evidence Scores 2025
Set type: disease
Association: gene-disease associations from automated text-mining of biomedical literature
Measurement: association by text-mining

Genes (190):
GPT, TLR2, CRP, ALB, LCE1A, F2, NXN, HSPD1, TLR4, F3, PFKL, HNF1A, ERV3-1, ERVFRD-1, PLG, ERVW-1, IL10, IFNG, PIK3C2A, TNF, IL6, GPT2, FN1, IL1B, CKB,
CKMT2, CKMT1B, CKM, CD4, C4B, UBE2K, LCN2, CLPB, C3, IL4, CXCL8, ERVMER34-1, AFF2, C4A, PXDNL, PXDN, TLR5, SENP8, CCL2, HP, HAVCR1, MB, IL1A, CD8A, TLR1,
TRAPPC2L, SLC12A1, LCE1B, CXCL10, CCL5, MCAT, IL2, IL18, VTN, PTX3, ELN, CCL3, IL17A, AZU1, SLC9A3, STRBP, VWF, MYD88, DEFA1, AVP, CP, CFHR1, NPPB, HEMK1, HTRA1,
COL18A1, R3HCC1L, ETFB, TGFB1, AQP1, NRL, NOD1, ICAM1, SERPINC1, CLPX, PI3, G6PD, LY96, CNTD1, DEFA1B, ADAMTS13, PRTN3, IL13, F7, MPO, ACE, CFH, CSF2, POLK, AQP2,
MBL2, SP100, LRG1, CDH5, TLR6, CSF3, ADA, NOD2, TBL1X, CCL4, H6PD, MFSD11, HSPE1, SLC12A2, RPLP2, LIPM, PPAN, INS, DNAH8, SCART1, CST3, SENP3, LGALS9, IL5, GRPEL1,
CDH1, LBP, PNLIP, GNLY, SDC1, ACTB, HLA-A, BCL2L11, SAMM50, IL12RB1, CDH17, ACE2, GAPDH, LEP, TNNI3, LTB, OGA, CXCL1, APOA1, TYRP1, TLR9, CWC15, VKORC1, MYOM2, FBXO41,
IL7, SERPINA1, ITGAM, CASP8, YBX3, TLR7, IFNA1, SH2D3A, MAPK1, IL15, APCS, CXCL9, SENP6, APOH, CASP3, TLR10, ATP4A, ATP12A, METTL23, ENDOG, CR2, ADCY10, ENG, ICAM3, CD209,
ZNF174, CLU, FLII, KIT, PON1, CBS, FBXL13, JUN, NLRP3, REN, RPP40, KCNA10, ANGPT2, AKAP4, SELE

Gene list: Leptospirosis
A primary bacterial infectious disease that involves systemic infection, has_material_basis_in Leptospira, which is transmitted_by contact with water, food, or soil containing urine from the infected animals. The infection has_symptom jaundice, has_symptom chills, has_symptom fever, has_symptom muscle pain, and has_symptom hepatomegaly. (Human Disease Ontology, DOID_2297)
